regulation of signaling receptor activity
Mus musculus, Gene Ontology annotations

Any process that modulates the frequency, rate or extent of a signaling receptor activity. Receptor activity is when a molecule combines with an extracellular or intracellular messenger to initiate a change in cell activity.

Identifier: GO:0010469
Synonyms: regulation of signalling receptor activity
Parent terms: is a regulation of signal transduction; is a regulation of molecular function
Child terms with annotated genes: regulation of nerve growth factor receptor activity (1); regulation of cytokine activity (2); regulation of neurotransmitter receptor activity (55); regulation of GABA-A receptor activity (1); negative regulation of signaling receptor activity (18)
Aspect: biological process
Evidence codes: IDA direct assay; IMP mutant phenotype; ISO sequence orthology; ISS sequence or structural similarity

Genes annotated directly (10):
- Ppp2r5b (protein phosphatase 2, regulatory subunit B', beta): acts upstream of or within, ISO PMID:19029245
- Zp3 (zona pellucida glycoprotein 3): involved in, IDA PMID:10793136; IMP PMID:17258189
- Errfi1 (ERBB receptor feedback inhibitor 1): acts upstream of or within, IMP PMID:20018910
- Ube2i (ubiquitin-conjugating enzyme E2I): involved in, ISO
- Cnrip1 (cannabinoid receptor interacting protein 1): involved in, ISO
- Ppp2ca (protein phosphatase 2 (formerly 2A), catalytic subunit, alpha isoform): acts upstream of or within, ISO PMID:19029245
- Tafa4 (TAFA chemokine like family member 4): involved in, IDA PMID:25109685
- Tafa1 (TAFA chemokine like family member 1): involved in, IDA PMID:29799787
- Cga (glycoprotein hormones, alpha subunit): involved in, ISS; ISO
- Muc4 (mucin 4): involved in, ISO

Further genes annotated to more specific terms (71):
Psmc5, Gprc5a, Adrm1, Rasgrf1, Lgi1, Crhbp, Tsg101, Cav3, Ramp3, Socs5, Grip1, Cacng5, Ppargc1a, Prrt1, Rgs9, Psmc4, Cacng4, Oprm1, Nlgn3, Psmd13, Rph3a, Shisa7, Park7, Cacng7, Vps25,
Psmc1, Rasgrf2, Psmc3, Reln, Shisa9, Psmc2, Cacng8, Cacng2, Nlgn1, Psmd11, Cnih3, Grin2a, Il10, Adam22, Psmd8, Lynx1, Pink1, Psmd12, Mink1, Cacng3, Pate4, Cnih2, Chmp6, Pten, Socs4,
Cfl1, Psmd3, Slurp2, Pate1, Psmc6, Grem2, Psmd14, Clec12b, Uchl5, Zgpat, Dapk1, Crh, Psmd1, Arc, Zfyve28, Ptprj, Psca, Psmd7, Psmd2, Dlg4, Gsg1l
